Organism: Homo sapiens
Source: Enrichr library MAGMA Drugs and Diseases
Set type: genes mapped to variants associated with a trait
Resource: https://github.com/nybell/drugsets/tree/main/DATA/GENESETS

Genes (22):
- AKT1 (AKT serine/threonine kinase 1)
- BLK (BLK proto-oncogene, Src family tyrosine kinase)
- CFLAR (CASP8 and FADD like apoptosis regulator)
- FGFR1 (fibroblast growth factor receptor 1)
- FGFR2 (fibroblast growth factor receptor 2)
- FGFR3 (fibroblast growth factor receptor 3)
- FGFR4 (fibroblast growth factor receptor 4)
- FGR (FGR proto-oncogene, Src family tyrosine kinase)
- FLT1 (fms related receptor tyrosine kinase 1)
- FLT3 (fms related receptor tyrosine kinase 3)
- FLT4 (fms related receptor tyrosine kinase 4)
- FRK (fyn related Src family tyrosine kinase)
- FYN (FYN proto-oncogene, Src family tyrosine kinase)
- HCK (HCK proto-oncogene, Src family tyrosine kinase)
- KDR (kinase insert domain receptor)
- LCK (LCK proto-oncogene, Src family tyrosine kinase)
- LYN (LYN proto-oncogene, Src family tyrosine kinase)
- PDGFRA (platelet derived growth factor receptor alpha)
- PDGFRB (platelet derived growth factor receptor beta)
- RET (ret proto-oncogene)
- SRC (SRC proto-oncogene, non-receptor tyrosine kinase)
- YES1 (YES proto-oncogene 1, Src family tyrosine kinase)

Gene list: Idiopathic Pulmonary Fibrosis IPF
